Phenotype: abnormal testis tissue architecture
Species: Mus musculus
Database: Mouse Genome Informatics, Mammalian Phenotype annotations of single-gene genotypes
Description: any anomaly in the texture of the testicular tissue
Identifier: MP:0020824
Parent terms: is a abnormal testis morphology

Genes whose perturbation gives this phenotype (1):
- Tulp4 (TUB like protein 4): Tulp4<tm1a(KOMP)Wtsi>/Tulp4<+> PMID:38115643
